Relations of Homo sapiens NACA in curated interaction databases, through Pathway Commons

NACA interacts with AHCY (IntAct) [PMID 28877994]; AIMP2 (BioGRID) [PMID 35546148]; APLP1 (IntAct/BioGRID/HPRD) [PMID 16169070]; APP (IntAct) [PMID 32814053]; ARHGAP24 (IntAct/BioGRID) [PMID 32203420]; ARHGAP39 (BioGRID) [PMID 32203420]; ARHGAP42 (BioGRID) [PMID 32203420]; ATF2 (IntAct/BioGRID) [PMID 22304920]; ATG13 (BioGRID) [PMID 35271311]; BAP1 (BioGRID) [PMID 35446349]; BASP1 (BioGRID) [PMID 24981860]; BIRC3 (BioGRID) [PMID 30948266]; BRCA1 (BioGRID) [PMID 26831064]; BRD4 (BioGRID) [PMID 31239290]; BRD7 (BioGRID) [PMID 30940648]; BTF3 (BioGRID) [PMID 10982809, 21203952, 24981860, 26344197, 30948508, 33644029 and 2 more]; BTF3L4 (BioGRID) [PMID 26344197, 30948508, 33961781]; CALM1 (BioGRID) [PMID 24981860]; CALM2 (BioGRID) [PMID 24981860]; CALM3 (BioGRID) [PMID 24981860]; CANX (IntAct/BioGRID) [PMID 29568061]; CAPZB (BioGRID) [PMID 35271311]; CCDC8 (BioGRID) [PMID 24711643]; CCDC90B (IntAct/BioGRID/HPRD) [PMID 16169070]; CDC37 (BioGRID) [PMID 16611982].
NACA interacts with CFTR (IntAct) [PMID 36012204]; CIT (BioGRID) [PMID 31586073]; COPS5 (BioGRID) [PMID 31950832]; CSNK2A1 (BioGRID) [PMID 35271311]; CSNK2A2 (BioGRID) [PMID 35271311]; CTNND1 (BioGRID) [PMID 30948508]; CTTN (IntAct) [PMID 28877994]; CUL3 (IntAct/BioGRID) [PMID 21145461, 35563538]; DCTN1 (IntAct/BioGRID) [PMID 26638075]; DDRGK1 (BioGRID) [PMID 32807901]; DDX24 (BioGRID) [PMID 35864588]; DDX5 (BioGRID) [PMID 26344197]; DLD (IntAct/BioGRID) [PMID 29128334]; DNM1L (IntAct/BioGRID) [PMID 29128334, 35271311]; DPPA4 (BioGRID) [PMID 26687479]; EEF1G (BioGRID) [PMID 26344197]; EFTUD2 (BioGRID) [PMID 28515276]; EGLN1 (BioGRID) [PMID 36219563]; EMC9 (BioGRID) [PMID 35271311]; ENY2 (BioGRID) [PMID 35271311]; EP300 (BioGRID) [PMID 33742100]; ESR1 (IntAct/BioGRID) [PMID 31527615]; ESR2 (BioGRID) [PMID 29509190]; EWSR1 (BioGRID) [PMID 24999758]; EZH2 (BioGRID) [PMID 36517590].
NACA interacts with FADD (BioGRID/HPRD) [PMID 12684039, 24901053]; FAF1 (BioGRID) [PMID 28443643]; FANCD2 (BioGRID) [PMID 31180492]; FBXL13 (BioGRID) [PMID 29348145]; FBXW11 (BioGRID) [PMID 25515538]; FKBP3 (BioGRID) [PMID 24981860]; FN1 (IntAct/BioGRID) [PMID 19738201]; FOS (BioGRID) [PMID 9488446]; FOXO1 (BioGRID) [PMID 36964488]; FUNDC2 (IntAct/BioGRID/HPRD) [PMID 16169070]; FZR1 (BioGRID) [PMID 33306668]; GABARAPL1 (IntAct) [PMID 20562859]; GBF1 (BioGRID) [PMID 31519766]; GLB1 (BioGRID) [PMID 30948508]; GRWD1 (BioGRID) [PMID 29991511]; GSK3B (BioGRID) [PMID 30711629]; H2AX (IntAct/BioGRID) [PMID 20000738]; H2AZ2 (BioGRID) [PMID 35831314]; H3C1 (IntAct/BioGRID) [PMID 29568061]; H3C10 (IntAct/BioGRID) [PMID 29568061]; H3C11 (IntAct/BioGRID) [PMID 29568061]; H3C12 (IntAct/BioGRID) [PMID 29568061]; H3C2 (IntAct/BioGRID) [PMID 29568061]; H3C3 (IntAct/BioGRID) [PMID 29568061]; H3C4 (IntAct/BioGRID) [PMID 29568061].
NACA interacts with H3C6 (IntAct/BioGRID) [PMID 29568061]; H3C7 (IntAct/BioGRID) [PMID 29568061]; H3C8 (IntAct/BioGRID) [PMID 29568061]; HDAC6 (BioGRID) [PMID 35676659]; HDGF (IntAct/BioGRID) [PMID 21907836]; HDLBP (BioGRID) [PMID 36244648]; HEXIM1 (BioGRID) [PMID 29845934]; HIF1AN (BioGRID) [PMID 26972000]; HMGB1 (IntAct/BioGRID) [PMID 32203420]; HSD17B10 (IntAct/BioGRID) [PMID 29128334]; HSPA1A (BioGRID) [PMID 32687490]; HSPA1B (BioGRID) [PMID 32687490]; HSPA7 (BioGRID) [PMID 32687490]; HSPA8 (BioGRID) [PMID 26344197, 32687490]; HUWE1 (BioGRID) [PMID 25147182]; IGF2BP3 (BioGRID) [PMID 35031058]; IGSF21 (IntAct/BioGRID) [PMID 16169070]; IRF9 (HPRD) [PMID 16169070]; ISG15 (BioGRID) [PMID 16009940]; ITFG1 (BioGRID) [PMID 25437307]; JUN (IntAct/BioGRID/HPRD) [PMID 9488446, 25609649]; KATNIP (IntAct) [PMID 26714646]; KCNJ2 (IntAct) [PMID 32541000]; KDM3B (BioGRID) [PMID 35831314]; KIF14 (BioGRID) [PMID 31586073].
NACA interacts with LARP7 (BioGRID) [PMID 29845934]; LMO7 (BioGRID) [PMID 30948508]; LRIF1 (BioGRID/HPRD) [PMID 16169070]; LRRK2 (IntAct/BioGRID) [PMID 31046837]; MAB21L2 (IntAct/BioGRID) [PMID 30833792]; MAPT (IntAct) [PMID 35063084]; MARCKS (BioGRID) [PMID 24981860]; MAX (BIND) [PMID 12808131]; MCM2 (BioGRID) [PMID 25963833]; MCM4 (BioGRID) [PMID 35831314]; MDM2 (BioGRID) [PMID 21988832]; METTL14 (IntAct/BioGRID) [PMID 29507755, 36597993]; MORC4 (BioGRID) [PMID 24981860]; MSX2 (BioGRID) [PMID 35356984]; MYC (BIND/BioGRID) [PMID 12808131, 29467282, 35013218]; MYCN (BioGRID) [PMID 35013218]; NAA40 (BioGRID) [PMID 33916271]; NACA2 (BioGRID) [PMID 20214399]; NAPA (IntAct) [PMID 28877994]; NAPG (IntAct) [PMID 28877994]; NCAPH (BioGRID) [PMID 35271311]; NEDD4 (IntAct/BioGRID) [PMID 24981860]; NES (BioGRID) [PMID 30948508]; NGB (BioGRID) [PMID 31405213]; NINL (BioGRID) [PMID 26485645].
NACA interacts with NMRAL1 (BioGRID) [PMID 31796584]; NR2C2 (BioGRID) [PMID 30463901]; NTRK1 (BioGRID) [PMID 25921289]; NUPR1 (IntAct/DIP/BioGRID) [PMID 16478804, 19650074, 32780723]; PARK7 (BioGRID) [PMID 24981860]; PBDC1 (BioGRID) [PMID 30948508]; PC (BioGRID) [PMID 22939629]; PCBP1 (BioGRID) [PMID 35102251]; PDIA4 (BioGRID) [PMID 24981860]; PDZD8 (BioGRID) [PMID 35271311]; PEBP1 (BioGRID) [PMID 24981860]; PGAM1 (BioGRID) [PMID 24981860]; PHGDH (IntAct) [PMID 28877994]; PHLPP1 (BioGRID) [PMID 33397691]; PIK3R1 (BioGRID) [PMID 26839216]; PINK1 (BioGRID) [PMID 31300519]; PLEKHA4 (BioGRID) [PMID 31091453]; PLEKHA7 (IntAct) [PMID 28877994]; PLEKHG1 (IntAct/BioGRID) [PMID 32203420]; PPIB (BioGRID) [PMID 24981860]; PPP1CA (BioGRID) [PMID 30948508]; PPP1R12A (BioGRID) [PMID 30948508]; PPP1R15A (IntAct) [PMID 29109149]; PPP1R18 (BioGRID) [PMID 30948508]; PPP1R9B (BioGRID) [PMID 30948508].
NACA interacts with PPP2R1A (BioGRID) [PMID 22863883]; PRC1 (BioGRID) [PMID 31586073]; PRKAA2 (BioGRID) [PMID 24981860]; PRKAG1 (BioGRID) [PMID 24981860]; PRKN (IntAct/BioGRID) [PMID 24244333, 25959826, 32929329]; PRMT1 (BioGRID) [PMID 34728620]; PRPF8 (BioGRID) [PMID 26344197]; PTBP3 (IntAct) [PMID 22575643]; PTEN (BioGRID) [PMID 31685992]; PTGES3 (BioGRID) [PMID 24981860]; PTMS (BioGRID) [PMID 24981860]; RAD21 (BioGRID) [PMID 22145905]; RAF1 (BioGRID) [PMID 36244648]; RBM39 (BioGRID) [PMID 28302793]; RBM8A (BioGRID) [PMID 24981860]; RC3H2 (BioGRID) [PMID 30209976]; RICTOR (BioGRID) [PMID 35973513]; RIF1 (IntAct) [PMID 16169070]; RNF8 (BioGRID) [PMID 35831895]; RO60 (BioGRID) [PMID 35831314]; RPL10 (IntAct/BioGRID) [PMID 26496610]; RPL31 (BioGRID) [PMID 34079125]; RPN1 (IntAct) [PMID 28877994]; RPRD1B (IntAct) [PMID 28877994]; RPSA (IntAct) [PMID 28877994].
NACA interacts with RPTOR (BioGRID) [PMID 25940091]; RRBP1 (IntAct) [PMID 28877994]; RSPRY1 (IntAct) [PMID 28877994]; SAFB (IntAct) [PMID 28877994]; SDC4 (IntAct) [PMID 28877994]; SEC13 (IntAct) [PMID 28877994]; SEC23A (IntAct) [PMID 28877994]; SEC23B (IntAct) [PMID 28877994]; SEC24C (IntAct) [PMID 28877994]; SEH1L (IntAct) [PMID 28877994]; SEMA7A (IntAct) [PMID 28877994]; SEPHS1 (IntAct) [PMID 28877994]; SEPTIN2 (IntAct) [PMID 28877994]; SEPTIN7 (IntAct) [PMID 28877994]; SERPINH1 (IntAct) [PMID 28877994]; SET (IntAct) [PMID 28877994]; SETD1A (IntAct) [PMID 28877994]; SF1 (IntAct) [PMID 28877994]; SFPQ (IntAct) [PMID 28877994]; SGF29 (IntAct) [PMID 28877994]; SGTA (IntAct) [PMID 28877994]; SH3GL1 (IntAct) [PMID 28877994]; SH3KBP1 (IntAct) [PMID 28877994]; SHKBP1 (IntAct) [PMID 28877994]; SHLD3 (IntAct) [PMID 29656893].
NACA interacts with SIPA1L3 (IntAct) [PMID 28877994]; SLBP (IntAct) [PMID 28877994]; SLCO2B1 (HPRD) [PMID 16169070]; SMN1 (IntAct) [PMID 28877994]; SMN2 (IntAct) [PMID 28877994]; SMTN (IntAct) [PMID 28877994]; SMYD1 (HPRD) [PMID 12011100]; SMYD2 (IntAct/BioGRID) [PMID 24981860]; SNRNP70 (IntAct) [PMID 28877994]; SNW1 (IntAct) [PMID 28877994]; SNX9 (IntAct) [PMID 28877994]; SOD1 (IntAct/BioGRID) [PMID 29128334]; SORBS1 (IntAct) [PMID 28877994]; SORBS2 (IntAct) [PMID 28877994]; SPECC1L (BioGRID) [PMID 30948508]; SPINT1 (IntAct) [PMID 28877994]; SPP1 (BioGRID) [PMID 22779921]; SPTAN1 (IntAct) [PMID 28877994]; SPTBN1 (IntAct) [PMID 28877994]; SQSTM1 (IntAct) [PMID 28877994]; SRC (IntAct) [PMID 28877994]; SRRM2 (IntAct) [PMID 28877994]; SRRT (IntAct) [PMID 28877994]; SSR1 (IntAct) [PMID 28877994]; STAT5B (IntAct/BioGRID) [PMID 35140242].
NACA interacts with STMN1 (BioGRID) [PMID 24981860]; STOML2 (IntAct) [PMID 28877994]; STON2 (IntAct) [PMID 28877994]; SUB1 (BioGRID) [PMID 26344197]; SUMO2 (BioGRID) [PMID 24981860]; SVIL (BioGRID) [PMID 30948508]; SWSAP1 (IntAct) [PMID 31665741]; TAF1 (BIND) [PMID 12808131]; TARDBP (BioGRID) [PMID 20020773]; TBP (HPRD) [PMID 8835540]; TENT5C (BioGRID) [PMID 32963011]; TKT (BioGRID) [PMID 24981860]; TRIM31 (BioGRID) [PMID 34650049]; TRIM37 (BioGRID) [PMID 33194618]; TRIM67 (BioGRID) [PMID 36215168]; TUBA1A (IntAct) [PMID 27291054]; TUBB3 (IntAct) [PMID 27291054]; TXLNA (IntAct/BioGRID) [PMID 21903422]; UBC (BioGRID) [PMID 16196087]; UBE2M (BioGRID) [PMID 28581483]; UBE2O (BioGRID) [PMID 36273042]; UBQLN2 (BioGRID) [PMID 30442662]; UCHL5 (BioGRID) [PMID 21800051]; UFL1 (BioGRID) [PMID 32807901]; UNG (IntAct) [PMID 32814053].
NACA interacts with USP14 (BioGRID) [PMID 30425250]; VCAM1 (IntAct) [PMID 22623428]; VCP (BioGRID) [PMID 35831314]; VIRMA (BioGRID) [PMID 29507755]; WDR5 (BioGRID) [PMID 33022573]; WWP2 (BioGRID) [PMID 31048545]; YBX1 (IntAct) [PMID 25497084]; ZC3H18 (BioGRID) [PMID 29298432]; ZHX1 (IntAct/BioGRID) [PMID 16169070]; ZNG1B (BioGRID) [PMID 24981860]; ZRANB1 (BioGRID) [PMID 35944360].
NACA is in a complex with BTF3 (IntAct) [PMID 14681455, 23604074].